# Crigler Najjar syndrome, type 2

Organism: Homo sapiens
Source: Enrichr library DisGeNET
Set type: genes associated with a disease
Resource: https://www.disgenet.org

Genes (10):
UGT1A7 UGT1A10 UGT1A5 UGT1A6 AGT UGT1A9 UGT1A8 UGT1A4 UGT1A3 UGT1A1
